PMC2396493__F1
Homo sapiens, Harmonizome dataset PFOCR Pathway Figure Associations 2023

P53 on the IGF-1 signaling pathway (Pathway Figure Optical Character Recognition, )

Study: PMC2396493
Link: https://pfocr.wikipathways.org/figures/PMC2396493__F1.html
Set type: pathway

Genes (7):
- AKT1 (AKT serine/threonine kinase 1)
- IGF1 (insulin like growth factor 1)
- IGFBP3 (insulin like growth factor binding protein 3)
- MTOR (mechanistic target of rapamycin kinase)
- PDK1 (pyruvate dehydrogenase kinase 1)
- PTEN (phosphatase and tensin homolog)
- RICTOR (RPTOR independent companion of MTOR complex 2)
